# AS601245

Organism: Homo sapiens
Source: DSigDB
Evidence: kinase inhibitor profiling, LINCS panel

Targets (45):
- EGFR (epidermal growth factor receptor): 1.0% of control activity at 10uM; 7.4% of control activity at 10uM
- PIP5K1C (phosphatidylinositol-4-phosphate 5-kinase type 1 gamma): 8.2% of control activity at 10uM
- ERBB2 (erb-b2 receptor tyrosine kinase 2): 8.5% of control activity at 10uM
- HIPK1 (homeodomain interacting protein kinase 1): 1.2% of control activity at 10uM
- MKNK2 (MAPK interacting serine/threonine kinase 2): 0.5% of control activity at 10uM
- RPS6KA3 (ribosomal protein S6 kinase A3): 1.7% of control activity at 10uM
- RIOK2 (RIO kinase 2): 2.4% of control activity at 10uM
- JAK3 (Janus kinase 3): 10.0% of control activity at 10uM
- PIP4K2C (phosphatidylinositol-5-phosphate 4-kinase type 2 gamma): 3.7% of control activity at 10uM
- CSNK2A1 (casein kinase 2 alpha 1): 0.4% of control activity at 10uM
- MAP2K1 (mitogen-activated protein kinase kinase 1): 9.6% of control activity at 10uM
- SRMS (src-related kinase lacking C-terminal regulatory tyrosine and N-terminal myristylation sites): 2.4% of control activity at 10uM
- GSK3A (glycogen synthase kinase 3 alpha): 0.6% of control activity at 10uM
- BRAF (B-Raf proto-oncogene, serine/threonine kinase): 6.8% of control activity at 10uM; 14.0% of control activity at 10uM
- RIPK4 (receptor interacting serine/threonine kinase 4): 8.0% of control activity at 10uM
- GSK3B (glycogen synthase kinase 3 beta): 0.2% of control activity at 10uM
- EPHB6 (EPH receptor B6): 3.2% of control activity at 10uM
- JAK1 (Janus kinase 1): 2.6% of control activity at 10uM
- BMP2K (BMP2 inducible kinase): 10.0% of control activity at 10uM
- DYRK2 (dual specificity tyrosine phosphorylation regulated kinase 2): 0.7% of control activity at 10uM
- PIM3 (Pim-3 proto-oncogene, serine/threonine kinase): 2.3% of control activity at 10uM
- PLK3 (polo like kinase 3): 12.0% of control activity at 10uM
- ANKK1 (ankyrin repeat and kinase domain containing 1): 5.6% of control activity at 10uM
- MAPK8 (mitogen-activated protein kinase 8): 0.0% of control activity at 10uM
- PIK3C2G (phosphatidylinositol-4-phosphate 3-kinase catalytic subunit type 2 gamma): 8.8% of control activity at 10uM
- MAP2K5 (mitogen-activated protein kinase kinase 5): 0.8% of control activity at 10uM
- MAPK9 (mitogen-activated protein kinase 9): 0.3% of control activity at 10uM
- GAK (cyclin G associated kinase): 4.6% of control activity at 10uM
- MAP2K4 (mitogen-activated protein kinase kinase 4): 1.1% of control activity at 10uM
- HIPK3 (homeodomain interacting protein kinase 3): 0.3% of control activity at 10uM
- ULK3 (unc-51 like kinase 3): 12.0% of control activity at 10uM
- STK16 (serine/threonine kinase 16): 13.0% of control activity at 10uM
- AAK1 (AP2 associated kinase 1): 10.0% of control activity at 10uM
- MAP3K19 (mitogen-activated protein kinase kinase kinase 19): 3.2% of control activity at 10uM
- IRAK1 (interleukin 1 receptor associated kinase 1): 6.2% of control activity at 10uM
- SNRK (SNF related kinase): 2.7% of control activity at 10uM
- HIPK2 (homeodomain interacting protein kinase 2): 1.4% of control activity at 10uM
- CSNK2A2 (casein kinase 2 alpha 2): 1.0% of control activity at 10uM
- PIM1 (Pim-1 proto-oncogene, serine/threonine kinase): 4.4% of control activity at 10uM
- CLK2 (CDC like kinase 2): 3.7% of control activity at 10uM
- TYK2 (tyrosine kinase 2): 1.4% of control activity at 10uM
- MAPK10 (mitogen-activated protein kinase 10): 0.3% of control activity at 10uM
- MAPK12 (mitogen-activated protein kinase 12): 13.0% of control activity at 10uM
- DYRK1A (dual specificity tyrosine phosphorylation regulated kinase 1A): 0.0% of control activity at 10uM
- CSNK1A1 (casein kinase 1 alpha 1): 9.8% of control activity at 10uM
